# mitochondrial encephalomyopathy

Organism: Rattus norvegicus
Source: Rat Genome Database disease ontology annotations
Evidence codes: ISO sequence orthology

A heterogenous group of disorders characterized by alterations of mitochondrial metabolism that result in muscle and nervous system dysfunction. These are often multisystemic and vary considerably in age at onset (usually in the first or second decade of life), distribution of affected muscles, severity, and course. (From Adams et al., Principles of Neurology, 6th ed, pp984-5)

Genes annotated directly (14):
- Coq7 (coenzyme Q7, hydroxylase): ISO PMID:23255162
- Dnm1l (dynamin 1-like): ISO from CTD PMID:17460227
- Fbxl4 (F-box and leucine-rich repeat protein 4): ISO from ClinVar PMID:23993194
- Foxred1 (FAD-dependent oxidoreductase domain containing 1): ISO from CTD PMID:20858599
- Mff (mitochondrial fission factor): ISO from ClinVar
- mt-Cytb (cytochrome b, mitochondrial): ISO from ClinVar PMID:11047755
- Mtfmt (mitochondrial methionyl-tRNA formyltransferase): ISO from ClinVar PMID:21907147
- Mtrfr (mitochondrial translation release factor in rescue): ISO from CTD PMID:20598281
- Ndufs2 (NADH:ubiquinone oxidoreductase core subunit S2): ISO from CTD PMID:14729820
- Ndufv2 (NADH:ubiquinone oxidoreductase core subunit V2): ISO from CTD PMID:14729820
- Polg (DNA polymerase gamma, catalytic subunit): ISO PMID:12825077
- Slirp (SRA stem-loop interacting RNA binding protein): ISO from ClinVar
- Tmem70 (transmembrane protein 70): ISO from CTD PMID:18953340
- Tymp (thymidine phosphorylase): ISO PMID:9924029

Further genes annotated to more specific terms (28):
- Rrm2b (ribonucleotide reductase regulatory TP53 inducible subunit M2B)
- Aifm1 (apoptosis inducing factor, mitochondria associated 1)
- Opa1 (OPA1, mitochondrial dynamin like GTPase)
- mt-Nd1 (NADH dehydrogenase 1, mitochondrial)
- mt-Co3 (cytochrome c oxidase III, mitochondrial)
- Polrmt (RNA polymerase mitochondrial)
- mt-Nd4 (NADH dehydrogenase 4, mitochondrial)
- Sod1 (superoxide dismutase 1)
- mt-Nd5 (NADH dehydrogenase 5, mitochondrial)
- Il1a (interleukin 1 alpha)
- Il1b (interleukin 1 beta)
- Aqp4 (aquaporin 4)
- mt-Co2 (cytochrome c oxidase II, mitochondrial)
- Rcbtb2 (RCC1 and BTB domain containing protein 2)
- mt-Atp6 (ATP synthase 6, mitochondrial)
- mt-Nd3 (NADH dehydrogenase 3, mitochondrial)
- mt-Nd6 (NADH dehydrogenase 6, mitochondrial)
- Th (tyrosine hydroxylase)
- Cox15 (cytochrome c oxidase assembly factor COX15)
- Ncaph2 (non-SMC condensin II complex, subunit H2)
- Timm50 (translocase of inner mitochondrial membrane 50)
- Ndufs1 (NADH:ubiquinone oxidoreductase core subunit S1)
- Echs1 (enoyl-CoA hydratase, short chain 1)
- Sucla2 (succinate-CoA ligase ADP-forming subunit beta)
- mt-Co1 (cytochrome c oxidase I, mitochondrial)
- Coa6 (cytochrome c oxidase assembly factor 6)
- Coa5 (cytochrome C oxidase assembly factor 5)
- Sod2 (superoxide dismutase 2)

Identifier: DOID:890
Synonyms: mitochondrial encephalomyopathies
Parent terms: is a mitochondrial myopathy; is a Metabolic Brain Diseases
Child terms with annotated genes: COX deficiency, infantile mitochondrial myopathy (3); mitochondrial complex V (ATP synthase) deficiency nuclear type 2 (1); Alpers-Huttenlocher syndrome (3); mitochondrial DNA depletion syndrome 5 (2); mitochondrial DNA depletion syndrome 8A (4); mitochondrial DNA depletion syndrome 13 (1); mitochondrial DNA depletion syndrome 14 (1); combined oxidative phosphorylation deficiency 7 (1); combined oxidative phosphorylation deficiency 6 (1); MERRF Syndrome (3); MELAS syndrome (15); Mitochondrial Encephalopathy (6)
